Cell type: CD16 monocyte, bone marrow
Species: Homo sapiens
Database: Human Reference Atlas ASCT+B tables
Located in: Bone marrow
Organ: bone marrow

Gene markers (7):
FCGR3A CXCL16 CLEC10A HES4 MS4A7 LST1 IFITM3

Protein markers (9):
CD10-, CLEC12Ahi, CD14-, CD34-, CD300E, CD38+, CD117-, CD64hi, CD123lo
